ZNF606 (zinc finger protein 606)
Homo sapiens, ChEA3 tissue library, pancreas

Content: genes co-expressed with the factor in samples of this tissue

Co-expressed genes (300):
MMP16, ZNF134, ZMYM2, SOX5, ZNF608, PBOV1, RP11-713H12.2, WNK3, RGPD6, RP11-393I2.2, WDFY3, TRIM33, PCM1, RP11-712B9.6, DSCAM, GRIA3, MLLT10, PTH2R, ABI2, HSPD1P11, GNAI1, ZNF280B, FKBP1AP2, ZNF462, HELZ,
SIM1, AMMECR1LP1, PSMD8P1, SRSF12, SCN8A, ZNF292, GPATCH2L, KIAA1958, KCNJ13, CBX5, SLC10A5, ZC3H14, REV3L, RP3-425C14.7, RAB3B, CTD-2339M3.1, RUNX1T1, RNF150, N4BP2, ZNF418, MTRNR2L12, MAML3, DTNA, IPO5P1, LCOR,
SMAD5, PROX1, SLC35F4, SEC61A2, LRP2BP, TAS2R15P, ZNF253, MYO16, FAM184A, OMG, AC069063.2, MAPK6P3, STXBP4, RP11-568G11.4, ZNF254, BRD7P4, PLAG1, TDRP, TTN, RP11-573M3.3, PRR14L, MIA2, RP11-271K11.5, PPP2R1B, ATXN7,
NPM1P30, CFAP144P1, RP11-157L3.6, PPP4R4, ZNF442, FABP5P5, ZNF555, ADAMTS18, ENPP1, TNRC6B, CACNB2, ZNF761, BTBD18, USP45, FLVCR1, ZNF528, MASP2, SSX7, RPL36AP48, NHLRC2, ZNF516, ARID2, PDK3, ODAD4, MTRNR2L10,
RBM12B, POU6F2, JMJD1C, ZNF649, GRIK2, MTRNR2L1, SUPT20H, ANK2, BRAF, SMG1P4, FIGN, TENM1, RP11-448K10.1, CFAP91, RP11-587P21.1, MTRNR2L11, CXXC4, NOXRED1, ZNF154, BP-21201H5.1, DNMT3A, ASB15, RP11-12A20.11, ARHGAP5, RNF152,
HYDIN2, DOP1A, PLPPR1, ZNF93, SAMD5, RP11-382B18.5, KCNJ6, DICER1, USP49, A1CF, RP11-247I13.6, CIR1P2, PIAS1, KCNAB1, RP11-383J24.2, RALGAPA1P1, NPAS3, FZD3, ZNF136, ZNF660, RNF32, ST18, ZNF100, PTPRD, TTC3,
CAMK2D, SPRED3, TTC21B, RP11-30B1.1, AC007237.2, SLC35F1, MAPK4, ZNF655, HADHAP1, ZNF711, RPL12P20, ELL2, CTD-2027I19.2, ZNF141, CNTNAP5, ZNF644, CACNA1A, IFNNP, RPS3P2, CTC-421K24.1, CALM2P2, RP11-340C20.3, AKAP6, CDH10, RP11-301M17.2,
MAP4K3, EYS, ICA1L, ZNF35, RP11-834C11.7, MAP1B, MFSD1P1, PABPC1P11, PIK3C2A, EML6, AGPAT4, APC, RBM26, ZNF140, ZNF570, CTD-2010I16.1, ZBTB10, TPM3P1, RLIMP1, RPL31P20, CLCN5, RP11-571F15.2, ZKSCAN7, AC008074.1, PLGLB1,
CYB5D1, RGS7, HACD3, CACNA1D, PCLO, DDX18P1, NPY6RP, UBN2, TNKS, ESRRG, SUMO2P14, ATOSA, CTA-298G8.2, KIF27, RP11-478C6.4, SALL4, VEZF1, TLK2, TMEM65, RP11-82O19.2, RPL7P57, LHFPL7, RFKP1, SHPRH, RP11-640N20.5,
CLASP1, UTY, AGKP1, MED13, ZKSCAN2, ATP5MFP6, SESTD1, RP11-1113L8.6, DCUN1D2, RICTOR, SPMIP5, RP11-382A20.3, PTBP2, ZNF571, XRN1, RP11-456A14.1, RP11-325E14.5, MTND1P3, LCORL, ELAPOR2, PHF3, TET2, PHTF1, EIF4BP5, FAM110B,
RP11-537I16.2, PRPS1P2, OFD1P7Y, CLIP3, ZNF625, ZSCAN2, PRKAA2, MBD5, UBQLN1P1, GS1-115G20.2, SNX18P4, RP11-161P17.2, MCOLN3, MTND4LP16, MTND6P10, ACVR2B, QRSL1P3, MAGI2, DENND4A, ZNF460, HNRNPA1L2, ABCA1, YTHDC2, OCLM, RP11-312B8.2,
JAKMIP2, FAM167A, UBE2D3, COX6CP15, USP34, SMG1P1, RFX3, RLF, GPR75, ZFP42, SESN3, ZNF682, MTND5P26, TULP4, NF1, FRS2, HSPA8P19, SYF2P2, RP11-759A9.2, NYAP2, SPATA7, EP300, SAR1B, RIMS2, MTND4P14
